Transcription factor: MNX1 (motor neuron and pancreas homeobox 1)
Species: Homo sapiens
Database: ChEA3 tissue library, fibroblast
Content: genes co-expressed with the factor in samples of this tissue

Co-expressed genes (300):
PAX2 AC115115.4 CENPUP2 IGKV3OR22-2 DUTP4 AC110754.3 RP11-51E20.1 CBX1P5 RP11-558F24.2 OR4K5 SLC29A4P1 GOLGA2P6 IRGC AKR1C8 CST8 RP5-964H19.2 MEP1AP4 PGLYRP2 RPL23AP22 DMRTB1 KLF8P1 KYNUP3 BOD1L2 RPL6P21 EPO
SLC25A5P9 ABHD17AP6 SBK3 HDC VWA5B2 ICOS FCGR3B AF165138.7 MPO PGAM1P11 RP11-959F10.5 LMX1A RP11-527L4.9 ZNF705D RTEL1P1 SFTPC TECTB AC140725.8 LCE1B PRR9 SPRR2E RP11-69H7.2 AC006987.6 FAM197Y9 ADAM20P1
RP1-131F15.2 GPT GFRA3 RP11-5A19.5 ENTPD8 AC092638.2 CSPG5 RPL37AP1 RPL29P2 RPS6P21 RP11-638L3.4 SHISA6 CACNG3 GOLGA8S NUTM2G ACTG1P16 TMEM238 AC013470.8 KLF15 ZSWIM5 MTND5P28 ERLIN2 IL10RA CHRNA4 RP11-766F14.2
RP1 NPM2 SPINK13 CARMIL3 CRB1 AICDA OR7E148P KLHDC7B ANKRD20A7P CLDN3 XIRP2 GAN SSX5 UCN3 RP11-329N22.2 GAD2 APOA2 GDF7 RP5-928E24.4 CDHR2 MAFA ERBB4 FAM181B NRBF2P4 MST1L
USH1C CDK4P1 SRRM3 SLC12A5 LMOD2 TMEM163 ADCYAP1R1 PRR29 RBMY2FP LRRC63 IFNL3P1 NTNG2 SLC38A3 TNFRSF11A TSPAN32 ZNF688 ANO5 C17orf107 PSD4 AC004019.10 CTD-3214H19.4 RP11-350E12.5 RIPPLY3 KLHL14 CYP4A11
SH2B2 OR8B5P IPO8P1 TTLL9 CYP3A4 STAR RBBP8P1 FAM110D PPIAP19 NDE1P2 RPS26P47 TBR1 WSCD2 SLITRK3 ASGR1 ADPRHL1 KRTAP4-16 FAM135B ONECUT2 LCNL1 EMCN FOXA2 ARK2C FOXI2 KCNK10
IRF4 SACK1H TFCP2L1 KLRK1 DGAT2 PPP2R2C ADAMTS18 COL9A2 RP11-40A7.2 RP11-12A20.7 NDRG2 RASSF10 ADRB1 CXCR4 CNKSR1 MIR9-1HG ICA1 RP1-296G17.3 FAM174B GALNT13 PCK1 JAKMIP2 FOXB1 CD180 RASA4B
SHISA9 NOVA1 ATP2B2 ANKRD34A CFHR3 AFF2 CCDC78 CLVS2 SLITRK2 RAB3C SYK ATP8A2 CICP27 PROCA1 EVX1 SOX17 CSRP3 MOBP TRMT9B CH507-42P11.1 RBP7 GRIA4 MAS1 GATA4 TG
HOXD1 CLEC17A CCDC170 CTD-2062F14.2 RUNDC3B MYO3A RPS2 RND1 CTU1 AC079753.4 ZNF285 AGBL2 SERPINE3 KB-1980E6.2 PRDM13 KDM3B BARHL2 HNF1B PROSER3 LILRA5 TUBBP5 POU4F1 BMP7 CDX2 SLC5A5
PCBD2 IHH DNAJB5P1 E2F6P4 ETV3 AMHR2 PAX6 AFMID DIO3 GJA1P1 RHOXF1P3 ACKR2 KNG1 PDX1 SPMIP5 MSX1 AP1S3 BCRP2 HS3ST4 POM121L9P SKIDA1 CCDC192 CCKBR WBP11P1 FZD5
CLEC4F TMPRSS11B HEY1 KRT8 ADCY5 PPP1R9A MGAT3 DOK2 DCDC2 TMEM41A SCLY DLG2 AC002429.5 UBE3D GATA3 FAM180B RP11-252A24.2 HOXD13 EOMES NKX2-5 AC074141.3 NKX2-4 FAM184A PPIAL4G MSI1
FAR2P1 SHISA8 FANCD2 HOXB9 FGFR3 IPO5P1 RP11-350G24.2 GARNL3 RIMS3 HMCN2 NALF2 MYH14 ALK PCYT1B KRT6C SLC16A10 EN2 AC069368.3 CAMSAP3 ZNF768 HS3ST3B1 HTR1E B4GALNT3 LBX1 CD207
